Organism: Homo sapiens
Source: miEAA, miRPathDB GO Biological process mature

microRNAs (76):
- hsa-miR-20a-5p
- hsa-miR-429
- hsa-miR-155-3p
- hsa-miR-29a-3p
- hsa-miR-181a-5p
- hsa-miR-141-3p
- hsa-miR-25-3p
- hsa-miR-6740-5p
- hsa-miR-223-3p
- hsa-miR-26a-5p
- hsa-miR-203a-5p
- hsa-miR-1909-3p
- hsa-miR-20b-5p
- hsa-miR-543
- hsa-miR-140-5p
- hsa-miR-4472
- hsa-miR-155-5p
- hsa-miR-27a-3p
- hsa-miR-410-3p
- hsa-miR-4465
- hsa-miR-23a-3p
- hsa-miR-31-5p
- hsa-miR-572
- hsa-miR-146a-5p
- hsa-miR-130b-3p
- hsa-miR-214-3p
- hsa-miR-182-5p
- hsa-miR-34a-5p
- hsa-miR-449a
- hsa-miR-5003-5p
- hsa-miR-106a-5p
- hsa-miR-181b-5p
- hsa-miR-1297
- hsa-miR-145-5p
- hsa-miR-106b-5p
- hsa-miR-212-3p
- hsa-miR-4763-3p
- hsa-miR-26b-5p
- hsa-miR-328-5p
- hsa-miR-199a-5p
- hsa-miR-6885-5p
- hsa-miR-3175
- hsa-miR-96-5p
- hsa-miR-200c-3p
- hsa-miR-126-3p
- hsa-miR-152-3p
- hsa-miR-34c-5p
- hsa-miR-4428
- hsa-miR-708-5p
- hsa-miR-17-5p
- hsa-miR-6755-5p
- hsa-miR-6887-5p
- hsa-miR-7109-5p
- hsa-miR-19b-3p
- hsa-miR-9-5p
- hsa-miR-138-5p
- hsa-let-7b-5p
- hsa-miR-6795-5p
- hsa-miR-23b-3p
- hsa-miR-935
- hsa-miR-4447
- hsa-miR-30c-5p
- hsa-miR-98-5p
- hsa-miR-300
- hsa-miR-1207-5p
- hsa-miR-194-5p
- hsa-miR-30a-5p
- hsa-miR-19a-3p
- hsa-miR-663a
- hsa-miR-6805-5p
- hsa-miR-574-3p
- hsa-miR-125b-5p
- hsa-miR-148a-3p
- hsa-miR-125a-5p
- hsa-miR-6722-3p
- hsa-miR-128-3p

microRNA set: DNA damage response signal transduction by p53 class mediator
